# Vitamin D Deficiency

Organism: Homo sapiens
Source: Harmonizome dataset HuGE Navigator Gene-Phenotype Associations
Set type: phenotype
Association: gene-phenotype associations by automated GWAS curation
Measurement: genetic association by text-mining

Genes (36):
GC MED16 TYRP1 HERC2 CYP3A4 KMT2C IFNL3 VDR PLCB1 LACC1 FCER1A RXRG MC1R MED24 IL13 FCER1G ADGRG5 RBFOX1 PTH CYP27B1 CASR IL13RA1 DAB1 CYP2R1 CYP24A1
IL4 FLG CYP27A1 MS4A2 IL4R C10orf88 NADSYN1 DHCR7 MCM6 HLA-DRB1 IRF4
